Organism: Saccharomyces cerevisiae S288C
Source: Gene Ontology annotations
Aspect: biological process
Evidence codes: IDA direct assay; IMP mutant phenotype; ISA sequence alignment

Genes annotated directly (8):
- APE3 (aminopeptidase Y): involved in, IDA PMID:8175799
- REG1 (protein phosphatase regulator REG1): involved in, IDA PMID:14684743; IMP PMID:14684743
- PAI3 (Pai3p): involved in, IMP PMID:2037077
- VID22 (Vid22p): involved in, IMP PMID:11861771
- VID24 (glucose-induced degradation complex subunit VID24): involved in, IMP PMID:15358789; IMP PMID:9508768
- PRB1 (proteinase B): involved in, IMP PMID:2674123; IMP PMID:385314
- VID28 (glucose-induced degradation complex subunit VID28): involved in, IMP PMID:15358789
- YSP3 (putative subtilisin-like protease YSP3): involved in, ISA PMID:12455710

GO term: protein catabolic process in the vacuole
The chemical reactions and pathways resulting in the breakdown of a protein in the vacuole, usually by the action of vacuolar proteases.
Identifier: GO:0007039
Parent terms: is a protein catabolic process
